# neurogenesis (GO:0022008)

Organism: Danio rerio
Source: FishEnrichr library GO Biological Process 2018
Set type: genes annotated to a Gene Ontology biological process

Genes (51):
birc5a birc5b bmp2b btbd2a btbd3a btbd3b btbd6a btbd6b cdh2 cdk10 chac1 dagla daglb dnmt3bb ehmt2 erbb4a gcm2 gfi1b gli1 gli3 her2 her8a il4r.1 kif11 lef1
neurog1 notch1a nr6a1a nr6a1b nrg1 p2rx3a pals1a prdm12b prdm14 prdm1a prdm1c prkci prkcz psen2 ptf1a rbpja rbpjb shha shhb si:dkey-28e7 snx5 tcf7l1a tcf7l1b tpp1 trak2
zfyve9a
